abnormal circulating creatinine level
Homo sapiens, Harmonizome dataset HPO Gene-Disease Associations

An abnormal concentration of creatinine in the blood. (Human Phenotype Ontology, HP_0012100)

Link: http://compbio.charite.de/hpoweb/showterm?id=HP:0012100
Set type: phenotype
Association: gene-phenotype associations by mapping disease genes to disease phenotypes
Measurement: association by data aggregation

Genes (7):
INVS, WDR19, FAN1, MUC1, HNF1B, ADAMTS13, ELP1
